RPLP2 (Homo sapiens): relations recorded in curated interaction databases

RPLP2 interacts with AAR2 (BioGRID) [PMID 28515276]; ABT1 (BioGRID) [PMID 33961781]; ACE2 (BioGRID) [PMID 36057605]; ADARB1 (BioGRID) [PMID 33961781]; AKTIP (BioGRID) [PMID 27512140]; ANLN (BioGRID) [PMID 31586073]; ANOS1 (BioGRID) [PMID 33961781]; ARIH2 (BioGRID) [PMID 31253590]; ARL16 (BioGRID) [PMID 35844135]; ARPC1B (BioGRID) [PMID 36380368]; ARRB2 (IntAct/BioGRID) [PMID 17620599]; ATG13 (BioGRID) [PMID 35271311]; ATG16L1 (BioGRID) [PMID 30196744]; ATP1B2 (BioGRID) [PMID 26344197]; ATP1B3 (BioGRID) [PMID 26344197]; AURKA (BioGRID) [PMID 23443559]; AURKB (BioGRID) [PMID 31586073]; BAG1 (BioGRID) [PMID 34428256]; BAG5 (BioGRID) [PMID 32850835]; BAP1 (BioGRID) [PMID 35446349]; BCAR1 (IntAct) [PMID 28007913]; BEST1 (IntAct/BioGRID) [PMID 30021884]; BIRC3 (BioGRID) [PMID 30948266]; BMI1 (IntAct) [PMID 34316702]; BRCA1 (BioGRID) [PMID 26831064].
RPLP2 interacts with BTF3 (BioGRID) [PMID 33644029]; BTRC (BioGRID) [PMID 36199071]; CALCOCO2 (BioGRID) [PMID 33545068]; CAND1 (IntAct/BioGRID) [PMID 21145461]; CAPRIN1 (BioGRID) [PMID 35271311]; CAPZB (BioGRID) [PMID 35271311]; CCDC140 (BioGRID) [PMID 33961781]; CCNF (BioGRID) [PMID 36114006]; CD81 (BioGRID) [PMID 23463506]; CDC42 (IntAct/BioGRID) [PMID 31980649]; CDK2 (BioGRID) [PMID 21319273]; CDK5RAP2 (IntAct) [PMID 35709258]; CDK7 (BioGRID) [PMID 36042349]; CEP135 (IntAct) [PMID 35709258]; CEP170 (IntAct) [PMID 35709258]; CEP250 (BioGRID) [PMID 23443559]; CEP57 (BioGRID) [PMID 23443559]; CEP63 (IntAct) [PMID 35709258]; CFTR (IntAct/BioGRID) [PMID 26618866, 29924966, 36012204]; CHD3 (BioGRID) [PMID 28977666]; CHD4 (BioGRID) [PMID 28977666]; CHERP (BioGRID) [PMID 35831314]; CHMP4B (BioGRID) [PMID 31586073]; CIT (BioGRID) [PMID 31586073]; CMTR1 (BioGRID) [PMID 30320910].
RPLP2 interacts with CNBP (IntAct/BioGRID) [PMID 28514442, 33961781]; CNDP2 (BioGRID) [PMID 22863883]; COPS5 (IntAct/BioGRID) [PMID 21145461]; COPS6 (IntAct/BioGRID) [PMID 21145461]; COX5B (BioGRID) [PMID 26344197]; CTBP1 (IntAct) [PMID 31041561]; CTCF (BioGRID) [PMID 35271311]; CTNNB1 (BioGRID) [PMID 15492215, 27684187]; CUL1 (IntAct/BioGRID) [PMID 21145461]; CUL2 (IntAct/BioGRID) [PMID 21145461]; CUL3 (IntAct/BioGRID) [PMID 21145461, 35563538]; CUL4A (IntAct/BioGRID) [PMID 21145461]; CUL4B (IntAct/BioGRID) [PMID 21145461]; CUL5 (IntAct/BioGRID) [PMID 21145461]; CUL7 (BioGRID) [PMID 24711643]; CYLD (BioGRID) [PMID 27591049]; DCUN1D1 (IntAct/BioGRID) [PMID 21145461]; DDRGK1 (BioGRID) [PMID 32807901]; DDX21 (BioGRID) [PMID 33961781, 35271311]; DDX24 (BioGRID) [PMID 26344197]; DDX6 (BioGRID) [PMID 35271311]; DGCR8 (IntAct/BioGRID) [PMID 28514442, 33961781]; DICER1 (BioGRID) [PMID 35831314]; DNAJB1 (IntAct) [PMID 18988734]; DNAJC1 (BioGRID) [PMID 33957083].
RPLP2 interacts with DNAJC15 (BioGRID) [PMID 33957083]; DNAJC16 (BioGRID) [PMID 33957083]; DNAJC19 (BioGRID) [PMID 33957083]; DNAJC2 (BioGRID) [PMID 33957083, 35271311]; DNAJC25 (BioGRID) [PMID 33957083]; DPF2 (BioGRID) [PMID 28533407]; DRG1 (BioGRID) [PMID 35271311]; ECT2 (BioGRID) [PMID 31586073]; EFTUD2 (BioGRID) [PMID 28515276]; EGFR (BioGRID) [PMID 28065597]; EIF2S3 (BioGRID) [PMID 35271311]; EIF3B (BioGRID) [PMID 35271311]; EIF5 (BioGRID) [PMID 35271311]; EIF6 (BioGRID) [PMID 35831314]; EMC4 (BioGRID) [PMID 27342126]; EMC9 (BioGRID) [PMID 35271311]; ENY2 (BioGRID) [PMID 35271311]; ESR2 (BioGRID) [PMID 29509190]; EWSR1 (BioGRID) [PMID 24999758]; EZH2 (BioGRID) [PMID 36517590]; FANCD2 (BioGRID) [PMID 31180492]; FBP1 (BioGRID) [PMID 32041737]; FBXO6 (BioGRID) [PMID 22268729]; FBXW7 (BioGRID) [PMID 33658012]; FN1 (IntAct/BioGRID) [PMID 19738201].
RPLP2 interacts with FOLR1 (BioGRID) [PMID 34185411]; FUS (IntAct) [PMID 27460707]; FZR1 (BioGRID) [PMID 33306668]; G3BP1 (BioGRID) [PMID 35271311]; G3BP2 (BioGRID) [PMID 35271311]; GABARAP (IntAct) [PMID 20562859]; GABARAPL1 (IntAct) [PMID 20562859]; GABARAPL2 (IntAct) [PMID 20562859]; GPATCH11 (IntAct/BioGRID) [PMID 30021884]; GRB2 (IntAct) [PMID 12577067]; GRK2 (HPRD) [PMID 14997482]; GSPT1 (BioGRID) [PMID 35271311]; H1-1 (BioGRID) [PMID 33961781]; H1-4 (BioGRID) [PMID 33961781]; H1-5 (BioGRID) [PMID 33961781]; H2AB2 (BioGRID) [PMID 33961781]; H2AB3 (BioGRID) [PMID 33961781]; H2AC11 (BioGRID) [PMID 24981860, 33961781]; H2AC13 (BioGRID) [PMID 24981860, 33961781]; H2AC15 (BioGRID) [PMID 24981860, 33961781]; H2AC16 (BioGRID) [PMID 24981860, 33961781]; H2AC17 (BioGRID) [PMID 24981860, 33961781]; H2AX (IntAct/BioGRID) [PMID 20000738]; H4C1 (BioGRID) [PMID 30804502]; H4C11 (BioGRID) [PMID 30804502].
RPLP2 interacts with H4C12 (BioGRID) [PMID 30804502]; H4C13 (BioGRID) [PMID 30804502]; H4C14 (BioGRID) [PMID 30804502]; H4C15 (BioGRID) [PMID 30804502]; H4C16 (BioGRID) [PMID 30804502]; H4C2 (BioGRID) [PMID 30804502]; H4C3 (BioGRID) [PMID 30804502]; H4C4 (BioGRID) [PMID 30804502]; H4C5 (BioGRID) [PMID 30804502]; H4C6 (BioGRID) [PMID 30804502]; H4C8 (BioGRID) [PMID 30804502]; H4C9 (BioGRID) [PMID 30804502]; HDAC6 (BioGRID) [PMID 26643866, 35676659]; HEXIM1 (BioGRID) [PMID 29845934]; HMGB1 (IntAct/BioGRID) [PMID 29721183]; HMGB2 (BioGRID) [PMID 35271311]; HNRNPA1 (BioGRID) [PMID 22939629]; HNRNPA3 (BioGRID) [PMID 22939629]; HNRNPU (BioGRID) [PMID 22939629, 26344197]; HSPA5 (BioGRID) [PMID 36042349]; ICAM1 (BioGRID) [PMID 23463506]; IGF2BP3 (BioGRID) [PMID 35031058]; IGSF8 (BioGRID) [PMID 23463506]; IKBKG (IntAct) [PMID 14743216]; IKZF1 (BioGRID) [PMID 35583604].
RPLP2 interacts with IKZF3 (BioGRID) [PMID 35583604]; IL17B (BioGRID) [PMID 33961781]; ILF3 (BioGRID) [PMID 33961781, 35271311]; IMPDH2 (BioGRID) [PMID 34079125]; INO80B (BioGRID) [PMID 28561026]; INS (BioGRID) [PMID 32457219]; ITFG1 (BioGRID) [PMID 25437307]; JUN (IntAct) [PMID 25609649]; JUP (BioGRID) [PMID 27684187]; KDM2A (IntAct/BioGRID) [PMID 24981860]; KIF14 (BioGRID) [PMID 31586073]; KIF20A (BioGRID) [PMID 31586073]; KIF23 (BioGRID) [PMID 31586073]; KMT5A (IntAct/BioGRID) [PMID 24981860]; LARP7 (BioGRID) [PMID 26725010, 29845934]; LIN28A (IntAct/BioGRID) [PMID 33961781, 34816099]; LIN54 (IntAct) [PMID 17531812]; LINC00839 (BioGRID) [PMID 30631154]; LOXL2 (BioGRID) [PMID 31409639]; LRRC59 (BioGRID) [PMID 32788342]; LRRK2 (IntAct/BioGRID) [PMID 31046837]; LYAR (BioGRID) [PMID 33961781]; MACROH2A2 (BioGRID) [PMID 33961781]; MAD2L2 (IntAct) [PMID 11277934]; MAGEB10 (IntAct/BioGRID) [PMID 28514442, 33961781].
RPLP2 interacts with MAGEB2 (BioGRID) [PMID 33961781]; MAP1LC3A (IntAct) [PMID 20562859]; MAP1LC3B (IntAct/BioGRID) [PMID 20562859, 33545068]; MAP3K1 (IntAct) [PMID 14743216]; MAP3K14 (IntAct) [PMID 14743216]; MAPK13 (IntAct) [PMID 19135240]; MAPK8 (IntAct/BioGRID) [PMID 21988832]; MAPT (IntAct) [PMID 26269332, 35063084]; MCM2 (BioGRID) [PMID 25963833]; MECP2 (IntAct/BioGRID) [PMID 28514442, 33961781]; MEN1 (BioGRID) [PMID 23508102, 35850772]; MEPCE (BioGRID) [PMID 29845934]; METAP2 (BioGRID) [PMID 35271311]; METTL14 (IntAct/BioGRID) [PMID 29507755]; MINDY4 (BioGRID) [PMID 29795372]; MOV10 (BioGRID) [PMID 35831314]; MROH2B (IntAct/BioGRID) [PMID 30021884]; MRPL12 (BioGRID) [PMID 22939629]; MRPS21 (BioGRID) [PMID 26344197]; MYBBP1A (BioGRID) [PMID 33961781]; MYC (BioGRID) [PMID 29467282, 35013218, 36424410]; MYCN (BioGRID) [PMID 35013218]; NAA15 (IntAct) [PMID 15496142]; NANS (BioGRID) [PMID 22863883]; NCAPD3 (IntAct) [PMID 29028794].
RPLP2 interacts with NCAPH (BioGRID) [PMID 35271311]; NEDD8 (IntAct/BioGRID) [PMID 21145461]; NEIL1 (BioGRID) [PMID 33961781]; NEPRO (BioGRID) [PMID 26472760]; NFKB2 (IntAct) [PMID 14743216]; NGB (BioGRID) [PMID 31405213]; NINL (BioGRID) [PMID 26485645]; NLRP7 (BioGRID) [PMID 33838681]; NOP2 (BioGRID) [PMID 33961781]; NPEPPS (BioGRID) [PMID 22863883]; NPM1 (BioGRID) [PMID 33961781]; NPM3 (BioGRID) [PMID 33961781]; NR2C2 (BioGRID) [PMID 30463901]; NUDCD2 (BioGRID) [PMID 32665550]; PA2G4 (IntAct/BioGRID) [PMID 15064750]; PABPC1 (BioGRID) [PMID 26344197]; PAK4 (IntAct) [PMID 29100370]; PAN2 (BioGRID) [PMID 23398456]; PAX8 (IntAct) [PMID 20195357]; PCBP1 (BioGRID) [PMID 27684187]; PDZD8 (BioGRID) [PMID 35271311]; PFKP (BioGRID) [PMID 35831314]; PHB1 (BioGRID) [PMID 27025967]; PIH1D1 (BioGRID) [PMID 28515276]; PKHD1 (IntAct/BioGRID) [PMID 30021884].
RPLP2 interacts with PLEKHA4 (BioGRID) [PMID 31091453]; PNMA8A (BioGRID) [PMID 33961781]; POC5 (IntAct) [PMID 35709258]; PPP1CC (IntAct/BioGRID) [PMID 28330616, 30344098]; PPP2R2B (IntAct) [PMID 19156129]; PPT1 (BioGRID) [PMID 26217791]; PRC1 (BioGRID) [PMID 31586073]; PRKN (IntAct/BioGRID) [PMID 25959826]; PRKRA (BioGRID) [PMID 33961781]; PRPF8 (BioGRID) [PMID 28515276]; PSPC1 (BioGRID) [PMID 35271311]; PTEN (BioGRID) [PMID 26561776]; PXN (BIND) [PMID 15163412]; RACK1 (BioGRID) [PMID 35271311]; RAF1 (IntAct) [PMID 37045861]; RARA (BioGRID) [PMID 33961781]; RB1CC1 (BioGRID) [PMID 34226595]; RBBP5 (BioGRID) [PMID 23508102]; RBM34 (IntAct/BioGRID) [PMID 28514442]; RBM39 (BioGRID) [PMID 28302793, 35271311]; RBM42 (BioGRID) [PMID 35271311]; RBM45 (IntAct/BioGRID) [PMID 26979993]; RBM8A (BioGRID) [PMID 35271311]; RBX1 (BioGRID) [PMID 30349055]; RC3H1 (BioGRID) [PMID 30209976].
RPLP2 interacts with RC3H2 (BioGRID) [PMID 30209976]; RECQL4 (BioGRID) [PMID 29229926]; RELB (IntAct) [PMID 14743216]; REST (BioGRID) [PMID 27976729]; RIN3 (IntAct/BioGRID) [PMID 32552912]; RIOK1 (BioGRID) [PMID 21081503]; RIPK4 (IntAct/BioGRID) [PMID 26972000]; RNF113A (BioGRID) [PMID 35819319]; RNF151 (BioGRID) [PMID 33961781]; RNF4 (BioGRID) [PMID 29180619]; RPL10 (BioGRID) [PMID 26344197]; RPL10A (BioGRID) [PMID 26344197, 35831314]; RPL11 (BioGRID) [PMID 26344197, 33961781, 35271311, 35831314]; RPL12 (BioGRID) [PMID 26344197, 35831314]; RPL13 (BioGRID) [PMID 33961781, 35831314]; RPL13A (BioGRID) [PMID 26344197, 33961781]; RPL14 (BioGRID) [PMID 22939629, 26344197, 33961781]; RPL15 (BioGRID) [PMID 26344197]; RPL17 (BioGRID) [PMID 35831314]; RPL18 (BioGRID) [PMID 26344197]; RPL18A (BioGRID) [PMID 26344197]; RPL19 (BioGRID) [PMID 26344197, 35271311]; RPL21 (BioGRID) [PMID 26344197]; RPL22 (BioGRID) [PMID 26344197, 35831314]; RPL23 (BioGRID) [PMID 22863883, 22939629, 26344197, 35831314].
RPLP2 interacts with RPL23A (BioGRID) [PMID 26344197, 35831314]; RPL24 (BioGRID) [PMID 26344197]; RPL26 (BioGRID) [PMID 26344197]; RPL26L1 (BioGRID) [PMID 26344197]; RPL27 (BioGRID) [PMID 26344197, 35831314]; RPL27A (BioGRID) [PMID 26344197]; RPL28 (IntAct/BioGRID) [PMID 26344197, 28514442, 33961781]; RPL29 (BioGRID) [PMID 35831314]; RPL3 (BioGRID) [PMID 26344197, 33961781]; RPL30 (BioGRID) [PMID 26344197, 33961781, 35831314]; RPL31 (BioGRID) [PMID 26344197, 35831314]; RPL35 (IntAct/BioGRID) [PMID 26344197, 27184079, 33961781]; RPL35A (BioGRID) [PMID 26344197]; RPL36 (BioGRID) [PMID 24981860, 26344197, 33961781]; RPL37 (BioGRID) [PMID 35831314]; RPL37A (IntAct/BioGRID) [PMID 26344197, 28514442, 33961781]; RPL38 (BioGRID) [PMID 26344197, 35831314]; RPL4 (BioGRID) [PMID 26344197, 33961781, 35271311, 35831314]; RPL5 (BioGRID) [PMID 22939629, 26344197, 35271311, 35831314]; RPL6 (BioGRID) [PMID 26344197, 35831314]; RPL7 (BioGRID) [PMID 26344197]; RPL7A (BioGRID) [PMID 24981860, 26344197, 33961781, 35831314]; RPL8 (IntAct/BioGRID) [PMID 26186194, 26344197, 28514442]; RPL9 (BioGRID) [PMID 26344197]; RPL9P7 (BioGRID) [PMID 26344197].
RPLP2 interacts with RPL9P8 (BioGRID) [PMID 26344197]; RPLP0 (IntAct/BioGRID) [PMID 11277934, 22135285, 22939629, 26344197, 33961781, 35831314]; RPLP0P6 (BioGRID) [PMID 22939629]; RPLP1 (IntAct/BioGRID/HPRD) [PMID 10856704, 11277934, 22135285, 22909382, 22939629, 26344197 and 1 more]; RPS10 (BioGRID) [PMID 26344197]; RPS11 (BioGRID) [PMID 22939629, 26344197]; RPS13 (BioGRID) [PMID 22939629, 26344197]; RPS14 (BioGRID) [PMID 22939629, 26344197]; RPS15 (BioGRID) [PMID 22939629]; RPS15A (BioGRID) [PMID 22939629, 26344197]; RPS16 (BioGRID) [PMID 22939629, 26344197, 35271311]; RPS17 (BioGRID) [PMID 22939629]; RPS18 (BioGRID) [PMID 26344197]; RPS19 (BioGRID) [PMID 26344197, 33961781]; RPS2 (BioGRID) [PMID 22939629, 26344197]; RPS20 (BioGRID) [PMID 22939629, 26344197]; RPS21 (BioGRID) [PMID 22939629]; RPS23 (BioGRID) [PMID 22939629, 26344197]; RPS24 (BioGRID) [PMID 22939629]; RPS25 (BioGRID) [PMID 22939629, 26344197]; RPS26 (BioGRID) [PMID 22939629, 26344197]; RPS27 (BioGRID) [PMID 26344197]; RPS27A (BioGRID) [PMID 22939629, 26344197]; RPS27L (BioGRID) [PMID 22939629]; RPS28 (BioGRID) [PMID 22939629].
RPLP2 interacts with RPS3 (BioGRID) [PMID 22939629, 26344197]; RPS3A (BioGRID) [PMID 22939629, 26344197]; RPS4X (BioGRID) [PMID 22939629, 26344197]; RPS5 (BioGRID) [PMID 22939629, 26344197]; RPS6 (IntAct/BioGRID) [PMID 22939629, 26344197, 29568061, 33961781]; RPS6KB2 (BioGRID) [PMID 30320934]; RPS7 (BioGRID) [PMID 22939629, 26344197]; RPS8 (BioGRID) [PMID 22939629, 26344197]; RPS9 (BioGRID) [PMID 26344197]; RPSA (BioGRID) [PMID 22939629, 26344197]; RRP1B (IntAct) [PMID 20926688]; RRS1 (IntAct/BioGRID) [PMID 28514442, 33961781]; RUFY1 (BioGRID) [PMID 36282215]; SART3 (IntAct/BioGRID) [PMID 28514442, 33961781]; SEC61B (BioGRID) [PMID 35271311]; SETDB1 (BioGRID) [PMID 35831314]; SIRT6 (BioGRID) [PMID 34244565]; SIRT7 (BioGRID) [PMID 22586326]; SMYD3 (IntAct/BioGRID) [PMID 24981860]; SNRNP70 (BioGRID) [PMID 29802200]; SPDL1 (BioGRID) [PMID 30258100]; SPMIP7 (IntAct/BioGRID) [PMID 30021884]; SPRTN (BioGRID) [PMID 33567341]; SRC (IntAct/BioGRID) [PMID 31980649]; SRP14 (BioGRID) [PMID 33961781, 35271311].
RPLP2 interacts with SRP19 (BioGRID) [PMID 35271311]; SRP68 (BioGRID) [PMID 35271311]; SRP72 (BioGRID) [PMID 35271311]; SRP9 (BioGRID) [PMID 35271311]; SRPK2 (BioGRID) [PMID 26167880]; SRSF1 (BioGRID) [PMID 33961781]; SRSF5 (BioGRID) [PMID 33961781]; SRSF6 (BioGRID) [PMID 33961781]; SSB (BioGRID) [PMID 35271311]; SSR3 (BioGRID) [PMID 26344197]; STAU1 (BioGRID) [PMID 30948266]; SUPT20H (IntAct/BioGRID) [PMID 30021884]; SURF6 (BioGRID) [PMID 33961781]; TIPARP (BioGRID) [PMID 35439318]; TMPO (BioGRID) [PMID 28902428]; TNF (BioGRID) [PMID 27545878]; TNIP2 (BioGRID) [PMID 27609421]; TOP2A (BioGRID) [PMID 35271311]; TP53 (BioGRID) [PMID 23443559]; TPT1 (IntAct/BioGRID) [PMID 27607350, 35271311]; TRIM25 (BioGRID) [PMID 29117863]; TRIM31 (BioGRID) [PMID 34650049]; TRIM67 (BioGRID) [PMID 36215168]; TUBG1 (BioGRID) [PMID 23443559]; TUBGCP2 (BioGRID) [PMID 23443559].
RPLP2 interacts with TUBGCP4 (BioGRID) [PMID 23443559]; UBA52 (BioGRID) [PMID 22939629, 26344197]; UBB (BioGRID) [PMID 22939629, 26344197]; UBC (BioGRID) [PMID 16196087, 22939629, 26344197]; UBE2M (BioGRID) [PMID 28581483]; UBE2O (BioGRID) [PMID 36273042]; UBL4A (BioGRID) [PMID 23246001]; UBQLN1 (BioGRID) [PMID 33277362]; UFL1 (BioGRID) [PMID 32807901]; UNC13C (IntAct/BioGRID) [PMID 30021884]; USP14 (BioGRID) [PMID 30425250]; UTP23 (BioGRID) [PMID 33961781]; VCP (BioGRID) [PMID 35562734]; VIRMA (BioGRID) [PMID 29507755]; VRK1 (BioGRID) [PMID 28927264]; VRK3 (BioGRID) [PMID 28927264]; WDR5 (BioGRID) [PMID 33022573]; WEE2-AS1 (BioGRID) [PMID 36123327]; WWP1 (BioGRID) [PMID 35264565]; WWP2 (BioGRID) [PMID 31048545]; YWHAG (IntAct/BioGRID) [PMID 36931259]; YWHAQ (BioGRID) [PMID 15161933]; YWHAZ (IntAct) [PMID 15161933]; ZBTB47 (BioGRID) [PMID 33961781]; ZC3H18 (IntAct/BioGRID) [PMID 29298432].
RPLP2 interacts with ZC3H3 (BioGRID) [PMID 33961781]; ZFP36L2 (BioGRID) [PMID 29449217]; ZNF346 (BioGRID) [PMID 33961781]; ZNF48 (BioGRID) [PMID 33961781]; ZNF668 (BioGRID) [PMID 33961781]; ZNF746 (BioGRID) [PMID 25315684]; ZRANB1 (BioGRID) [PMID 35944360].
RPLP2 is in a complex with ACTA2 (CORUM) [PMID 12777385]; ACTG2 (CORUM) [PMID 12777385]; BRIX1 (CORUM) [PMID 12777385]; DDX21 (CORUM) [PMID 12777385]; DHX9 (CORUM) [PMID 12777385]; DICER1 (CORUM) [PMID 17507929]; EBNA1BP2 (CORUM) [PMID 12777385]; EEF1A1 (CORUM) [PMID 12777385]; EEF2 (CORUM) [PMID 12777385]; EIF6 (CORUM) [PMID 17507929]; FAU (CORUM) [PMID 14681386]; FBL (CORUM) [PMID 12777385]; GNL3 (CORUM) [PMID 12777385]; H1-10 (CORUM) [PMID 12777385]; H1-3 (CORUM) [PMID 12777385]; H2BC14 (CORUM) [PMID 12777385]; HNRNPA1 (CORUM) [PMID 12777385]; HNRNPM (CORUM) [PMID 12777385]; HNRNPU (CORUM) [PMID 12777385]; IGF2BP1 (CORUM) [PMID 12777385]; ILF2 (CORUM) [PMID 12777385]; ILF3 (CORUM) [PMID 12777385]; LUC7L2 (CORUM) [PMID 12777385]; LYAR (CORUM) [PMID 12777385]; MOV10 (CORUM) [PMID 17507929].
RPLP2 is in a complex with MYBBP1A (CORUM) [PMID 12777385]; NAP1L1 (CORUM) [PMID 12777385]; NCL (CORUM) [PMID 12777385]; NOLC1 (CORUM) [PMID 12777385]; NOP56 (CORUM) [PMID 12777385]; NOP58 (CORUM) [PMID 12777385]; NPM1 (CORUM) [PMID 12777385]; PWP1 (CORUM) [PMID 12777385]; RBM28 (CORUM) [PMID 12777385]; RNA28S5 (IntAct) [PMID 14681455, 25901680, 26684695, 30075139, 34081545, 36517592]; RNA5-8S5 (IntAct) [PMID 14681455, 25901680, 26684695, 30075139, 34081545, 36517592]; RNA5S17 (IntAct) [PMID 14681455, 25901680, 26684695, 30075139, 34081545, 36517592]; RPL10 (IntAct/CORUM) [PMID 12777385, 14681386, 14681455, 25901680, 26684695, 30075139 and 2 more]; RPL10A (IntAct/CORUM) [PMID 12777385, 14681386, 14681455, 17507929, 25901680, 26684695 and 3 more]; RPL10L (IntAct) [PMID 14681455, 25901680, 30075139]; RPL11 (IntAct/CORUM) [PMID 12777385, 14681386, 14681455, 17507929, 25901680, 26684695 and 3 more]; RPL12 (IntAct/CORUM) [PMID 12777385, 14681386, 14681455, 17507929, 25901680, 26684695 and 3 more]; RPL13 (IntAct/CORUM) [PMID 12777385, 14681386, 14681455, 17507929, 25901680, 26684695 and 3 more]; RPL13A (IntAct/CORUM) [PMID 12777385, 14681386, 14681455, 25901680, 26684695, 30075139 and 2 more]; RPL14 (IntAct/CORUM) [PMID 12777385, 14681386, 14681455, 17507929, 25901680, 26684695 and 3 more]; RPL15 (IntAct/CORUM) [PMID 12777385, 14681386, 14681455, 17507929, 25901680, 26684695 and 3 more]; RPL17 (IntAct/CORUM) [PMID 12777385, 14681386, 14681455, 25901680, 26684695, 30075139 and 2 more]; RPL18 (IntAct/CORUM) [PMID 12777385, 14681386, 14681455, 25901680, 26684695, 30075139 and 2 more]; RPL18A (IntAct/CORUM) [PMID 12777385, 14681386, 14681455, 17507929, 25901680, 26684695 and 3 more]; RPL19 (IntAct/CORUM) [PMID 12777385, 14681386, 14681455, 17507929, 25901680, 26684695 and 3 more].
RPLP2 is in a complex with RPL21 (IntAct/CORUM) [PMID 12777385, 14681386, 14681455, 17507929, 25901680, 26684695 and 3 more]; RPL22 (CORUM) [PMID 12777385, 14681386]; RPL23 (IntAct/CORUM) [PMID 12777385, 14681386, 14681455, 25901680, 26684695, 30075139 and 2 more]; RPL23A (IntAct/CORUM) [PMID 12777385, 14681386, 14681455, 25901680, 26684695, 30075139 and 2 more]; RPL24 (IntAct/CORUM) [PMID 12777385, 14681386, 14681455, 25901680, 26684695, 30075139 and 2 more]; RPL26 (CORUM) [PMID 12777385, 14681386]; RPL27 (IntAct/CORUM) [PMID 12777385, 14681386, 14681455, 17507929, 25901680, 26684695 and 3 more]; RPL27A (IntAct/CORUM) [PMID 12777385, 14681386, 14681455, 25901680, 26684695, 30075139 and 2 more]; RPL28 (IntAct/CORUM) [PMID 12777385, 14681386, 14681455, 17507929, 25901680, 26684695 and 3 more]; RPL29 (IntAct/CORUM) [PMID 12777385, 14681386, 14681455, 25901680, 26684695, 30075139 and 2 more]; RPL3 (IntAct/CORUM) [PMID 12777385, 14681386, 14681455, 25901680, 30075139]; RPL30 (IntAct/CORUM) [PMID 12777385, 14681386, 14681455, 17507929, 25901680, 26684695 and 3 more]; RPL31 (IntAct/CORUM) [PMID 12777385, 14681386, 14681455, 25901680, 26684695, 30075139 and 2 more]; RPL32 (IntAct/CORUM) [PMID 12777385, 14681386, 14681455, 17507929, 25901680, 26684695 and 3 more]; RPL34 (IntAct/CORUM) [PMID 14681386, 14681455, 17507929, 25901680, 26684695, 30075139 and 2 more]; RPL35 (IntAct/CORUM) [PMID 12777385, 14681386, 14681455, 25901680, 26684695, 30075139 and 2 more]; RPL35A (IntAct/CORUM) [PMID 12777385, 14681386, 14681455, 17507929, 25901680, 26684695 and 3 more]; RPL36 (IntAct/CORUM) [PMID 12777385, 14681386, 14681455, 17507929, 25901680, 26684695 and 3 more]; RPL36A (IntAct/CORUM) [PMID 12777385, 14681386, 14681455, 25901680, 26684695, 30075139 and 2 more]; RPL37 (IntAct/CORUM) [PMID 14681386, 14681455, 25901680, 26684695, 30075139, 34081545 and 1 more]; RPL37A (IntAct/CORUM) [PMID 12777385, 14681386, 14681455, 17507929, 25901680, 26684695 and 3 more]; RPL38 (IntAct/CORUM) [PMID 14681386, 14681455, 25901680, 26684695, 30075139, 34081545 and 1 more]; RPL39 (IntAct/CORUM) [PMID 12777385, 14681386, 14681455, 25901680, 26684695, 30075139 and 2 more]; RPL39L (IntAct) [PMID 14681455, 25901680, 30075139]; RPL3L (IntAct) [PMID 14681455, 25901680, 26684695, 30075139, 34081545, 36517592].
RPLP2 is in a complex with RPL4 (IntAct/CORUM) [PMID 12777385, 14681386, 14681455, 25901680, 26684695, 30075139 and 2 more]; RPL41 (IntAct/CORUM) [PMID 14681386, 14681455, 25901680, 26684695, 30075139, 34081545 and 1 more]; RPL5 (IntAct/CORUM) [PMID 12777385, 14681386, 14681455, 25901680, 26684695, 30075139 and 2 more]; RPL6 (IntAct/CORUM) [PMID 12777385, 14681386, 14681455, 25901680, 26684695, 30075139 and 2 more]; RPL7 (IntAct/CORUM) [PMID 12777385, 14681386, 14681455, 17507929, 25901680, 26684695 and 3 more]; RPL7A (IntAct/CORUM) [PMID 12777385, 14681386, 14681455, 17507929, 25901680, 26684695 and 3 more]; RPL8 (IntAct/CORUM) [PMID 12777385, 14681386, 14681455, 25901680, 26684695, 30075139 and 2 more]; RPL9 (IntAct/CORUM) [PMID 12777385, 14681386, 14681455, 25901680, 26684695, 30075139 and 2 more]; RPL9P7 (IntAct/CORUM) [PMID 12777385, 14681386, 14681455, 25901680, 26684695, 30075139 and 2 more]; RPL9P8 (IntAct/CORUM) [PMID 12777385, 14681386, 14681455, 25901680, 26684695, 30075139 and 2 more]; RPLP0 (IntAct/CORUM) [PMID 12777385, 14681386, 14681455, 25901680, 26684695, 30075139 and 2 more]; RPLP1 (IntAct/CORUM) [PMID 12777385, 14681386, 14681455, 17507929, 25901680, 26684695 and 3 more]; RPS10 (CORUM) [PMID 14681386]; RPS11 (CORUM) [PMID 12777385, 14681386]; RPS12 (CORUM) [PMID 12777385, 14681386]; RPS13 (CORUM) [PMID 12777385, 14681386]; RPS14 (CORUM) [PMID 12777385, 14681386]; RPS15 (CORUM) [PMID 12777385, 14681386]; RPS15A (CORUM) [PMID 12777385, 14681386]; RPS16 (CORUM) [PMID 12777385, 14681386]; RPS17 (CORUM) [PMID 12777385, 14681386]; RPS18 (CORUM) [PMID 12777385, 14681386]; RPS19 (CORUM) [PMID 14681386]; RPS2 (CORUM) [PMID 12777385, 14681386]; RPS20 (CORUM) [PMID 14681386].
RPLP2 is in a complex with RPS21 (CORUM) [PMID 14681386]; RPS23 (CORUM) [PMID 12777385, 14681386]; RPS24 (CORUM) [PMID 12777385, 14681386]; RPS25 (CORUM) [PMID 14681386]; RPS26 (CORUM) [PMID 14681386]; RPS27 (CORUM) [PMID 14681386]; RPS27A (CORUM) [PMID 14681386]; RPS28 (CORUM) [PMID 14681386]; RPS29 (CORUM) [PMID 12777385, 14681386]; RPS3 (CORUM) [PMID 14681386]; RPS3A (CORUM) [PMID 12777385, 14681386]; RPS4X (CORUM) [PMID 14681386]; RPS4Y1 (CORUM) [PMID 14681386]; RPS5 (CORUM) [PMID 14681386]; RPS6 (CORUM) [PMID 12777385, 14681386]; RPS7 (CORUM) [PMID 12777385, 14681386]; RPS8 (CORUM) [PMID 12777385, 14681386]; RPS9 (CORUM) [PMID 12777385, 14681386]; RPSA (CORUM) [PMID 14681386]; RSL1D1 (CORUM) [PMID 12777385]; RSL24D1 (CORUM) [PMID 17507929]; SCYL2 (CORUM) [PMID 12777385]; SLC25A5 (CORUM) [PMID 12777385]; SNU13 (CORUM) [PMID 12777385]; SRP14 (CORUM) [PMID 12777385].
RPLP2 is in a complex with SRPK1 (CORUM) [PMID 12777385]; TCOF1 (CORUM) [PMID 12777385]; TOP1 (CORUM) [PMID 12777385]; TUBA1A (CORUM) [PMID 12777385]; TUBB1 (CORUM) [PMID 12777385]; TUFM (CORUM) [PMID 12777385]; U2AF1 (CORUM) [PMID 12777385]; U2AF2 (CORUM) [PMID 12777385]; UBA52 (IntAct/CORUM) [PMID 14681386, 14681455, 25901680, 26684695, 30075139, 34081545 and 1 more]; YBX1 (CORUM) [PMID 12777385].